# MAP3K14

Organism: Homo sapiens
Source: Harmonizome dataset Pathway Commons Protein-Protein Interactions
Set type: interacting protein
Association: protein-protein associations from low-throughput or high-throughput protein-protein interaction data
Measurement: association by data aggregation

mitogen-activated protein kinase kinase kinase 14. This gene encodes mitogen-activated protein kinase kinase kinase 14, which is a serine/threonine protein-kinase. This kinase binds to TRAF2 and stimulates NF-kappaB activity. It shares sequence similarity with several other MAPKK kinases. It participates in an NF-kappaB-inducing signalling cascade common to receptors of the tumour-necrosis/nerve-growth factor (TNF/NGF) family and to the interleukin-1 type-I receptor. [provided by RefSeq, Jul 2008] (NCBI Entrez Gene Database, 9020)

Genes (292):
ARHGEF6, CASP8, MYO1C, RPS18, RAP1B, RPS6, RELA, TUBB, RPL27, CSN2, PABPC1, EEF1A1, RPL27A, TSR1, RPS5, RPS4X, PDE4D, CRADD, NOLC1, MAP3K8, RPS17, TNFRSF1A, TRAF5, TRAF6, CDC37,
VCP, MYL6, ITGAV, PRP4K, SRPK2, STAT1, RPL24, RPS8, POLR1C, CFL1, EIF4B, DNAJA1, AP2A2, RPL12, NOP10, GAPDH, PELI3, TUBB3, SAG, TMOD3, THRAP3, YBX3, NONO, STAU1, SPIN3,
FLNA, ZRANB2, ACTB, RPS10, EPB41L3, EIF2AK4, SF3B1, RSL1D1, CDK4, HNRNPA1, HNRNPH1, SPP1, YWHAG, HNRNPK, CLTA, RPL3, PPM1A, FAU, ERH, RPL35A, MAP2K4, HDAC2, RPLP1, IKBKG, RRP12,
RPL22, QARS, PEBP1, H1-10, RPS11, MAP3K1, RPS24, NFKB2, TMPO, TUBB4A, TANK, DDX21, RPL7, RPL30, BOLA2, ARHGEF12, RAB11FIP5, RPL14, NPM1, STK38, YBX1, RPL10L, PPIA, CAMK2D, CENPF,
HSPA6, MOB1A, TUBA4A, RIPK1, GSN, GRB14, BCLAF1, RPL4, DGKE, PPM1B, MYH9, EDAR, ARHGEF11, SCYL2, C1QBP, WDR77, CSNK2A1, GRWD1, H1-4, REL, TNF, RUVBL1, SF3B2, CTNNA1, H1-2,
RPL10A, XRCC6, RPS19, AP2B1, TUBB2B, DHX9, BIRC2, PHKA2, XIAP, TRIM28, HTATSF1, CDK3, TCOF1, TBK1, MYOCD, IGF2BP1, CASP2, CAD, IARS1, SEC16A, EEF1A2, DGKZ, DDX5, TRAF3, AFDN,
RPL6, SNRPD2, ZFP91, SRRM2, DDX3X, CALM1, RPL36, TRAF1, RANGAP1, PKM, MAPK1, RPS9, ILF2, PRMT5, RPS13, WEE1, PPP1R12A, BIRC3, SNRPD1, CUL5, TRADD, NFKBIA, HNRNPD, POLR1A, GLUD1,
UBC, RPL31, H1-1, RPL26, GRB7, RPS12, RPL32, ITGB3, ARHGAP21, HSP90AA1, RPS16, RARS1, HSPA1B, CPNE1, LRP11, CHUK, LEO1, HSPA9, STUB1, CASP3, NUCLEOLIN, SPIN1, RPL35, CAPN1, RPL10,
MAP3K7, RPL7A, CDK13, ARRB2, EXOSC10, VPS35, KPNB1, RPS3, LTB, RPL8, CFLAR, ARRB1, RELB, RPL13, NOP56, RPLP0P6, CSNK1A1L, SSB, EGFR, CASP10, FADD, FBL, ELP1, TNFRSF1B, SPTAN1,
RUVBL2, PIK3C2A, ALPL, TUBA3C, H2AX, TUBB4B, BAG2, NSUN2, MYBBP1A, ARHGAP17, ATP5F1A, RPL18, AKT1, RPLP2, RPLP0, RPL11, HSPA8, BYSL, RPS20, USP9X, CDK7, RPS15A, AP3B2, ACTC1, RBM10,
RPS3A, BSN, ALYREF, HSPA5, RPL19, AP2A1, H2AC21, NRF1, HSP90AB1, IKBKB, RPL5, YWHAB, RPS23, HNRNPM, PPP2R1A, GRB10, TRAF2, HSPA1L, MAPK3, EPRS1, S100A9, POLR2E, IL1R1, PAK5, RPL23,
RPL21, TUBA1C, ACTG1, MAP3K5, LTA, FBXW7, UBB, TAB1, TIMM50, VIM, ANXA2, RPA1, CLTB, HNRNPU, SFPQ, TUBB2A, DHX15

Link: http://www.ncbi.nlm.nih.gov/gene/9020
